Organism: Homo sapiens
Source: ChEA3 tissue library, skin
Content: genes co-expressed with the factor in samples of this tissue

Co-expressed genes (300):
RBM42, TNFRSF12A, PFN1, CDC37, PDAP1, YKT6, CFL1, SCAF1, RAB35, RAB5C, RAB1B, HOMER3, ZNF787, CD151, SART1, MAP7D1, PPP1R14B, AKT1S1, FKBP8, ARHGDIA, AP1S1, GNB2, DOHH, RIC8A, NELFB,
ZNF653, STUB1, ATAD3A, U2AF2, SCYL1, STX5, TPD52L2, PKM, PPP4C, COPE, DAPK3, ADRM1, CCDC85B, POLDIP2, UBE2M, MYDGF, IRAK1, CCDC124, LRRC73, GNA11, CHMP1A, VASP, RPS6KA4, RP11-343C2.11, GNAI2,
MAF1, CALM3, NIBAN2, EIF5A, BAX, SLC52A2, EHD1, DDX54, PRKACA, NCLN, PES1, HSF1, KLC2, ALYREF, SENP3, KLF16, PTPA, SGTA, EVI5L, MLF2, RANGAP1, HDGF, TAGLN2, HGS, LMF2,
FPGS, FZR1, SDF4, ERF, PTMS, TFE3, KCTD17, GTF2F1, UBE2J2, PAF1, PSMD3, ABHD16B, B4GALT2, HSPBP1, UBXN6, MAPKAPK2, G6PD, CLTA, CLPTM1L, P4HB, BCAR1, ZBTB45, SF3B4, ERGIC1, TMED9,
TNIP2, DVL1, PPP6R1, SLC75A1, ZNF205, GSK3A, GIPC1, AP2A1, CDC42EP1, TGFB1, MAP2K2, MBOAT7, FLII, MBD3, TSR3, CENPB, NACC1, LMNB2, USP5, ZNF865, RALY, PCBP4, CORO1B, TRIP6, MYO1C,
ZNF777, CACTIN, TP53I13, THOP1, SURF4, FXR2, PFDN6, ACTN4, CAPNS1, CIZ1, C11orf68, AP2S1, TWF2, ELK1, TMEM184B, MRPL4, MGAT4B, CCDC86, ZMYND19, WDR18, RELA, CANT1, TUBB6, CTB-50L17.10, RAD23A,
KCTD5, SIRT6, LRFN4, TLE5, SNAPC2, AP2M1, TMEM250, TBL3, UBE2S, TRAF7, SLC39A7, SH3BP5L, ZYX, SF3A2, MEPCE, GJD3, SAMD1, ISY1-RAB43, TSSC4, GET3, TRIR, SEC61A1, IMPDH1, ABHD8, GTPBP6,
CD2BP2, SLX9, SHKBP1, INO80E, AC005943.2, SZRD1, COTL1, CALR, UBALD1, MTCH1, SMTN, DPP3, TSPAN4, ARL6IP4, AAMP, ATXN7L3, PRPF19, ZC3H7B, LASP1, AKT1, PEA15, PPP1R18, EPN1, CHMP4B, PPP1R9B,
PRKCSH, OGFR, GFER, CSNK1G2, STRN4, NUCB1, FSCN1, GPC1, LRRC59, EFHD2, GPAA1, PPP5C, SLC2A4RG, MLLT1, TOMM40, CDC34, UBTD1, MZT2B, VARS1, GPS1, GTF2H4, SH3GL1, REXO1, TADA3, KEAP1,
STK11, PFKP, TRNP1, CAVIN3, DDA1, TSEN34, SORBS3, CDK16, QSOX1, POLR2E, SHARPIN, NR1H2, PITPNM1, TMUB1, TAX1BP3, RCC1L, BTBD2, CAVIN1, IRF2BP1, CHLSN, PDLIM7, RFNG, TRMT61A, DLST, TBCB,
CTDNEP1, EXT2, RAVER1, FSTL3, ZNF598, MRPL12, RANBP3, PLCB3, PPP1CA, LMAN2, TSC22D4, SLC25A22, UBE2Z, MRPS34, PIEZO1, WIZ, OTUD5, EIF3G, YIF1A, CTU2, CAPZB, IKBKG, BOP1, RAB11FIP5, PEX14,
RHOC, MED16, NUDC, FLNA, ABHD12, TUFM, NMT1, CLPTM1, APH1A, GMEB2, GPX1, PPP2R1A, RUVBL2, PTGES2, NFKBIL1, PPDPF, TAF6, LMNA, RRAS, GPR137, REXO4, SLC39A13, ENDOG, CARM1, C1orf122

Transcription factor: DRAP1 (DR1 associated protein 1)
